Menorrhagia
Rattus norvegicus, Rat Genome Database disease ontology annotations

Excessive uterine bleeding during MENSTRUATION.

Identifier: DOID:9003417
Synonyms: Hypermenorrhea
Parent terms: is a Menstruation Disturbances; is a Uterine Hemorrhage
Evidence codes: ISO sequence orthology

Genes annotated directly (11):
- Itga2b (integrin subunit alpha 2b): ISO from ClinVar PMID:11798398
- Etv6 (ETS variant transcription factor 6): ISO from ClinVar PMID:25741868
- Med12 (mediator complex subunit 12): ISO from ClinVar PMID:25741868
- Kcnc1 (potassium voltage-gated channel subfamily C member 1): ISO from ClinVar PMID:25401298
- Nbeal2 (neurobeachin-like 2): ISO from ClinVar
- F2 (coagulation factor II, thrombin): ISO from ClinVar PMID:20301327
- Pik3ca (phosphatidylinositol-4,5-bisphosphate 3-kinase, catalytic subunit alpha): ISO from ClinVar PMID:18829572
- Ptpn11 (protein tyrosine phosphatase, non-receptor type 11): ISO from ClinVar PMID:11704759
- Ap3d1 (adaptor related protein complex 3 subunit delta 1): ISO from ClinVar PMID:28492532
- Lyst (lysosomal trafficking regulator): ISO from ClinVar PMID:25741868
- Tgfbr2 (transforming growth factor, beta receptor 2): ISO from ClinVar PMID:17576681
